microRNA set: P00010 B cell activation
Species: Rattus norvegicus
Database: miEAA, miRWalk Pathways mature

microRNAs (5):
- rno-miR-1-3p
- rno-miR-290
- rno-miR-499-5p
- rno-miR-24-3p
- rno-miR-384-5p
